# oxidoreductase activity, acting on the CH-NH group of donors, oxygen as acceptor

Organism: Sus scrofa
Source: Gene Ontology annotations
Aspect: molecular function
Evidence codes: IEA electronic annotation

Catalysis of an oxidation-reduction (redox) reaction in which a CH-NH group acts as a hydrogen or electron donor and reduces oxygen.

Genes annotated directly (2):
- LOC100515508: enables, IEA
- PIPOX (pipecolic acid and sarcosine oxidase): enables, IEA

Further genes annotated to more specific terms (2):
PAOX, SMOX

Identifier: GO:0016647
Parent terms: is a oxidoreductase activity, acting on the CH-NH group of donors
Child terms with annotated genes: sarcosine oxidase activity (2); polyamine oxidase activity (2); L-pipecolate oxidase activity (2)
